Regulon: MYB94 binding targets
Species: Arabidopsis thaliana
Database: Plant Cistrome DAP-seq (O'Malley et al. 2016)
Family: MYB
Product: myb domain protein 94
GEO sample: GSM1925484
Assay: DAP-seq on native, methylated leaf genomic DNA
Peaks: 785
Target rule: peak summit from 1,000 bp upstream to 200 bp downstream of the gene start

Genes with a peak near their start (231):
ABA4, ABCB18, ABCB20, ACLA-2, ADT6, AGD6, ALDH3F1, ANX2, ARR6, AT1G06270, AT1G06960, AT1G09665, AT1G11710, AT1G11925, AT1G16510, AT1G17620, AT1G19190, AT1G20100, AT1G20220, AT1G22800, AT1G23640, AT1G23650, AT1G24010, AT1G24600, AT1G25510,
AT1G26660, AT1G28000, AT1G29500, AT1G35830, AT1G48740, AT1G48750, AT1G48990, AT1G53340, AT1G53345, AT1G54610, AT1G58060, AT1G58070, AT1G66810, AT1G66820, AT1G69190, AT1G73050, AT1G73655, AT1G73885, AT1G74790, AT1G75180, AT1G75190, AT1G75260, AT2G01023, AT2G05530, AT2G08986,
AT2G11522, AT2G14692, AT2G14860, AT2G18910, AT2G18970, AT2G20350, AT2G24310, AT2G24700, AT2G34110, AT2G35945, AT2G36480, AT2G40802, AT2G41170, AT2G42020, AT2G43137, AT2G43138, AT2G43720, AT2G44320, AT2G44330, AT2G44770, AT2G47320, AT2G47530, AT3G05345, AT3G07470, AT3G07480,
AT3G08890, AT3G11150, AT3G11325, AT3G14380, AT3G15010, AT3G22540, AT3G24030, AT3G26616, AT3G27570, AT3G44765, AT3G49820, AT3G51400, AT3G52285, AT3G57350, AT3G57360, AT3G58370, AT3G58800, AT4G01290, AT4G06599, AT4G08270, AT4G09587, AT4G11290, AT4G12870, AT4G13450, AT4G14301,
AT4G14819, AT4G16100, AT4G17765, AT4G17975, AT4G20690, AT4G21630, AT4G23390, AT4G23500, AT4G24130, AT4G24430, AT4G26820, AT4G27570, AT4G28230, AT4G30470, AT4G33180, AT4G36648, AT4G38080, AT5G02580, AT5G04160, AT5G06010, AT5G06470, AT5G06700, AT5G13900, AT5G14940, AT5G15870,
AT5G15880, AT5G17090, AT5G17847, AT5G17850, AT5G24500, AT5G24760, AT5G26060, AT5G26070, AT5G28690, AT5G35100, AT5G36920, AT5G41460, AT5G42310, AT5G42840, AT5G47250, AT5G47260, AT5G47400, AT5G47530, AT5G50120, AT5G53710, AT5G53720, AT5G55320, AT5G55340, AT5G55860, AT5G59140,
AT5G61510, AT5G61835, AT5G62210, AT5G62930, BCAT-1, BIO1, CAD9, CER2, CER4, CLE7, CORI3, CPISCA, cPT5, CRK10, DHNAT1, ECT1, EMB1135, EMB1144, ERF1-3, ERF71, FLN2, GGT3, GRP23, HBP5, HCF152,
HKL1, HMGB5, HOL3, HTA12, ICME-LIKE1, IQD3, IRX9-L, KCS10, KCS12, LP1, LPA3, LpxK, LRX2, LTP5, LTPG2, LysoPL2, MDO1, MEE32, MEF9, MFDX2, MIR157c, MIR839, MIR848, MYB117, MYB70,
NAC036, PAP29, PAS1, PBL1, PIP1;5, PIP2;5, PLDBETA1, PLP8, PME44, RABA2D, RABA5a, RABC2A, RAN3, RAT5, RLK902, ROP1, RTFL14, SAM1, SCL33, scpl29, SNOR108, SPX1, TAF7, TIL1, TPX1,
TRP1, WDR55, WLIM2b, WRKY41, XBAT34, YLS5
